Organism: Xenopus tropicalis
Source: Alliance of Genome Resources disease annotations
Evidence codes: IEA electronic annotation

Associated genes (3):
- epm2a: implicated via orthology, IEA based on Epm2a (Mmu), epm2a (Dre)
- nhlrc1 (NHL repeat containing E3 ubiquitin protein ligase 1): implicated via orthology, IEA based on Nhlrc1 (Mmu)
- gys1 (glycogen synthase 1): implicated via orthology, IEA based on GYS1 (Hsa), Glys (Dme)

Disease: Lafora disease
A progressive myoclonus epilepsy characterized by myoclonus and/or generalized seizures, visual hallucinations, and progressive neurological decline with onset between 8 and 18 years of age that has material basis in homozygous or compound heterozygous mutation in either NHLRC1 on chromosome 6p22.3 or EPM2A on chromosome 6q24.3.
Identifier: DOID:3534
Synonyms: epilepsy, progressive myoclonic 2; EPM2; Lafora's disease; Lafora body disease; Lafora body disorder; Lafora myoclonic epilepsy
Parent terms: is a autosomal recessive disease; is a progressive myoclonus epilepsy; is a Nervous System Heredodegenerative Disorders
Child terms with annotated genes: Lafora disease 2 (1)
